# EMBRYONIC STEM CELL

Organism: Homo sapiens
Source: Enrichr library TISSUES Curated 2025
Set type: genes or proteins expressed in a tissue or cell type
Resource: https://tissues.jensenlab.org/Search

Genes (27):
- ABCF1 (ATP binding cassette subfamily F member 1)
- ABHD17C (abhydrolase domain containing 17C, depalmitoylase)
- APOM (apolipoprotein M)
- ATG5 (autophagy related 5)
- CAPN15 (calpain 15)
- COL2A1 (collagen type II alpha 1 chain)
- DENND2A (DENN domain containing 2A)
- EPHX3 (epoxide hydrolase 3)
- FXYD6-FXYD2 (FXYD6-FXYD2 readthrough)
- INSYN1 (inhibitory synaptic factor 1)
- ITSN1 (intersectin 1)
- KHDC3L (KH domain containing 3 like, subcortical maternal complex member)
- KNOP1 (lysine rich nucleolar protein 1)
- LIF (LIF interleukin 6 family cytokine)
- MORF4L1 (mortality factor 4 like 1)
- NANOG (Nanog homeobox)
- POLE2 (DNA polymerase epsilon 2, accessory subunit)
- PSMB5 (proteasome 20S subunit beta 5)
- PSMG4 (proteasome assembly chaperone 4)
- PUDP (pseudouridine 5'-phosphatase)
- RAB28 (RAB28, member RAS oncogene family)
- RFC3 (replication factor C subunit 3)
- RPL30 (ribosomal protein L30)
- RPS12 (ribosomal protein S12)
- VPS72 (vacuolar protein sorting 72 homolog)
- ZNF266 (zinc finger protein 266)
- ZNF462 (zinc finger protein 462)
